# negative regulation of potassium ion transmembrane transport

Organism: Gallus gallus
Source: Gene Ontology annotations
Aspect: biological process
Evidence codes: IEA electronic annotation

Any process that stops, prevents or reduces the frequency, rate or extent of potassium ion transmembrane transport.

Genes annotated directly (3):
- CAV1 (caveolin 1): involved in, IEA
- KCNE5 (potassium voltage-gated channel subfamily E regulatory subunit 5): involved in, IEA
- KCNH2 (potassium voltage-gated channel subfamily H member 2): involved in, IEA

Further genes annotated to more specific terms (1):
- NEDD4 (NEDD4 E3 ubiquitin protein ligase)

Identifier: GO:1901380
Synonyms: down regulation of potassium ion transmembrane transport; down-regulation of potassium ion transmembrane transport; downregulation of potassium ion transmembrane transport; negative regulation of potassium ion membrane transport
Parent terms: is a negative regulation of potassium ion transport; is a regulation of potassium ion transmembrane transport; is a negative regulation of cation transmembrane transport
Regulates: negatively regulates potassium ion transmembrane transport
Child terms with annotated genes: negative regulation of potassium ion export across plasma membrane (3)
